Gene list: hsp90 protein binding
Species: Homo sapiens
Database: Harmonizome dataset GO Molecular Function Annotations 2015
Description: Interacting selectively and non-covalently with Hsp90 proteins, any of a group of heat shock proteins around 90kDa in size. (Gene Ontology, GO_0051879)
Link: http://amigo.geneontology.org/amigo/term/GO:0051879
Set type: molecular function

Genes (19):
- UNC45B (unc-45 myosin chaperone B)
- CHORDC1 (cysteine and histidine rich domain containing 1)
- GUCY1B1 (guanylate cyclase 1 soluble subunit beta 1)
- PPID (peptidylprolyl isomerase D)
- NPAS2 (neuronal PAS domain protein 2)
- AHR (aryl hydrocarbon receptor)
- CDC37 (cell division cycle 37, HSP90 cochaperone)
- HIF1A (hypoxia inducible factor 1 subunit alpha)
- BMAL1 (basic helix-loop-helix ARNT like 1)
- NASP (nuclear autoantigenic sperm protein)
- UNC45A (unc-45 myosin chaperone A)
- KDR (kinase insert domain receptor)
- PPEF2 (protein phosphatase with EF-hand domain 2)
- HDAC6 (histone deacetylase 6)
- CSNK2A1 (casein kinase 2 alpha 1)
- FKBP6 (FKBP prolyl isomerase family member 6 (inactive))
- PACRG (parkin coregulated)
- ERN1 (endoplasmic reticulum to nucleus signaling 1)
- STUB1 (STIP1 homology and U-box containing protein 1)
